Compounds and their targets, Probes & Drugs
Organism: Homo sapiens

WAY-296828: NS1 (biochemical pActivity 4.65); MAPT (biochemical pActivity 6.45); RECQL (biochemical pActivity 5.2)
PD228538: NS1 (biochemical pActivity 4.65); TGR (biochemical pActivity 4.3); ALDH1A1 (biochemical pActivity 5.22)
WAY-349422: NS1 (biochemical pActivity 4.7)
PD229412: NS1 (biochemical pActivity 4.7)
PD230943: NS1 (biochemical pActivity 4.7)
WAY-271183: NS1 (biochemical pActivity 4.7); ALDH1A1 (biochemical pActivity 6.6)
WAY-625715: NS1 (biochemical pActivity 4.7); ALOX15 (biochemical pActivity 4.9); SMN1 (biochemical pActivity 4.45)
WAY-117180: NS1 (biochemical pActivity 4.7); KMT2A (biochemical pActivity 4.35); MEN1 (biochemical pActivity 4.35)
WAY-624882: NS1 (biochemical pActivity 4.7); LMNA (biochemical pActivity 5.25); HPGD (biochemical pActivity 4.75)
NSC95204: NS1 (biochemical pActivity 4.7); MAPT (biochemical pActivity 4.35); FBA (biochemical pActivity 5.5)
PD226961: NS1 (biochemical pActivity 4.7); TGR (biochemical pActivity 4.4); POLB (biochemical pActivity 6.5)
PD231009: NS1 (biochemical pActivity 4.9)
HSD17B13-IN-3: NS1 (biochemical pActivity 4.9); HSD17B13 (biochemical pActivity 6.32; cellular pActivity 6.42)
WAY-388578: NS1 (biochemical pActivity 4.95)
WAY-297579: NS1 (biochemical pActivity 4.95)
WAY-332026: NS1 (biochemical pActivity 4.95)
PD227000: NS1 (biochemical pActivity 4.95); FFP (biochemical pActivity 4.5)
PD148072: NS1 (biochemical pActivity 4.95); GALR3 (cellular pActivity 5.81)
WAY-635814: NS1 (biochemical pActivity 4.95); MAPT (biochemical pActivity 4.35)
PD011511: NS1 (biochemical pActivity 4.95); NPSR1 (biochemical pActivity 5.0); MAPT (biochemical pActivity 5.1)
WAY-646052: NS1 (biochemical pActivity 5.0)
WAY-332253: NS1 (biochemical pActivity 5.0)
PD232118: NS1 (biochemical pActivity 5.0)
PD247021: NS1 (biochemical pActivity 5.0)
PD227997: NS1 (biochemical pActivity 5.0); AMPC (biochemical pActivity 5.2)
PD063349: NS1 (biochemical pActivity 5.0); BLM (biochemical pActivity 6.75); PMP22 (biochemical pActivity 4.72)
PD229273: NS1 (biochemical pActivity 5.05)
Demoxepam: NS1 (biochemical pActivity 5.05); POLB (biochemical pActivity 4.6); RORC (biochemical pActivity 5.3)
WAY-332032: NS1 (biochemical pActivity 5.05); TGR (biochemical pActivity 4.35); AMPC (biochemical pActivity 4.2)
PD227397: NS1 (biochemical pActivity 5.1); MAPK1 (biochemical pActivity 5.25)
WAY-332052: NS1 (biochemical pActivity 5.15); RORC (biochemical pActivity 4.95)
PD226625: NS1 (biochemical pActivity 5.2); ATM (biochemical pActivity 4.55); ERAP1 (biochemical pActivity 5.14)
WAY-115431: NS1 (biochemical pActivity 5.3)
WAY-601967: NS1 (biochemical pActivity 5.3); POLB (biochemical pActivity 4.4)
ZINC02379945: NS1 (biochemical pActivity 5.3); RAB9A (biochemical pActivity 5.5)
WAY-625076: NS1 (biochemical pActivity 5.35); NPC1 (biochemical pActivity 5.4); RAB9A (biochemical pActivity 5.5)
PD229134: NS1 (biochemical pActivity 5.35); POLB (biochemical pActivity 4.0); AMPC (biochemical pActivity 4.35)
WAY-217122: NS1 (biochemical pActivity 5.4); ALDH1A1 (biochemical pActivity 4.6); FTL (biochemical pActivity 4.0)
WAY-299654: NS1 (biochemical pActivity 5.45)
PD227394: NS1 (biochemical pActivity 5.5); CES2 (biochemical pActivity 5.92)
